Gene set: Scape
Species: Homo sapiens
Database: Enrichr library Jensen TISSUES
Set type: genes or proteins expressed in a tissue or cell type
Resource: http://tissues.jensenlab.org/

Genes (11):
- XIST (X inactive specific transcript)
- HOTAIR (HOX transcript antisense RNA)
- ALPP (alkaline phosphatase, placental)
- ASL (argininosuccinate lyase)
- NUB1 (negative regulator of ubiquitin like proteins 1)
- SUCO (SUN domain containing ossification factor)
- RPS16 (ribosomal protein S16)
- PMP2 (peripheral myelin protein 2)
- IDS (iduronate 2-sulfatase)
- STS (steroid sulfatase)
- NAA15 (N-alpha-acetyltransferase 15, NatA auxiliary subunit)
